Organism: Sus scrofa
Source: Gene Ontology annotations
Aspect: biological process
Evidence codes: IEA electronic annotation; ISS sequence or structural similarity

Genes annotated directly (1):
- HMGB2 (high mobility group box 2): involved in, ISS; IEA

Further genes annotated to more specific terms (8):
FCER1A, TNF, LOC110260307, FCGR3A, FCGR1A, ELANE, CD6, NPFF

GO term: inflammatory response to antigenic stimulus
An inflammatory response to an antigenic stimulus, which can be include any number of T cell or B cell epitopes.
Identifier: GO:0002437
Parent terms: is a inflammatory response; is a immune response
Child terms with annotated genes: acute inflammatory response to antigenic stimulus (7); chronic inflammatory response to antigenic stimulus (1)
